Anteverted ears
Homo sapiens, DisGeNET, all sources

UMLS: C1857055
Class: Finding

Score 0.1 to 0.3 (7):
FGF3 HMGB3 PBX1 CACNA1G BCOR TTI2 KANSL1
